Organism: Homo sapiens
Source: Harmonizome dataset NURSA Protein Complexes
Set type: protein complex
Association: protein-protein complex associations by identification of protein in complex recovered using IP-MS
Measurement: protein complex by immuno-precipitation followed by mass spectrometry

Genes (112):
SMARCE1, FIP1L1, KPNA2, HCFC1, NONO, DPF2, HSPA8, WDHD1, LMNA, HSPA9, TBL1XR1, KCTD3, NOP56, KPNB1, SMC3, SF3B2, EP400, RPS17, SS18, PCBP3, EIF4A1, PCBP2, POLR2C, MIDEAS, TARDBP,
HNRNPM, ARID1B, HNRNPU, RPS14, SMARCC1, BCL7B, MED12, ZFR, STRN3, BCL7C, H2AC25, SPEN, SMARCA2, TUBB3, ARID1A, FOXK1, CDK7, POLR1C, POLR1A, ACTL6A, TRIM28, TUBB2B, HNRNPA1, HSPA5, EEF1A1,
VASP, FOXK2, TOP2B, EHD1, DAZAP1, KIF23, HSPA1L, PHF10, HSPB1, RFC3, SEC24D, SMARCB1, SMARCD3, ACTA2, RIF1, TUBB, ZNF148, GTF2I, WIZ, SF3A1, RACGAP1, TCOF1, CFAP46, FUBP1, HNRNPF,
DDX3X, RCOR1, NCOR2, ACTG1, TBL1Y, NOLC1, MSANTD2, SMARCD1, CREBBP, NUMA1, PCNT, SPTBN1, H2BC21, SHKBP1, HNRNPK, TBL1X, SEC23A, HMMR, BCL7A, HDAC3, DNAJA1, BICRAL, TMPO, FLNA, CCNH,
SMARCC2, EP300, NCOR1, DYNC2I1, TUBB4B, ZNF281, ACTBL2, SMARCD2, SPTAN1, SMARCA4, HSPA1B, CHD4

Set: BL2583 (NCOR1)
